Set: MP_INCREASED_TESTIS_WEIGHT
Species: Mus musculus
Database: MSigDB 2026.2.Mm, Mammalian Phenotype Ontology
Description: greater average weight of the male reproductive glands
Exact source: MP:0004851

Members (23):
Nos2 Chst8 Gkap1 Dkkl1 Cdkn2a Slc14a2 Slc14a1 Gstk1 Asmt Inha Aqp8 Ccdc182 Safb2 Prl3c1 Lgr4 Vdr Lancl1 Plcb1 Fmr1 Tbc1d4 Timp1 Csf1 Ids
